Organism: Danio rerio
Source: Gene Ontology annotations
Aspect: biological process
Evidence codes: IBA biological aspect of ancestor; IEA electronic annotation

Genes annotated directly (2):
- pan2 (poly(A) specific ribonuclease subunit PAN2): involved in, IEA
- pan3 (poly(A) specific ribonuclease subunit PAN3): involved in, IEA

Genes annotated directly: involved in, IBA (4):
- cnot1 (CCR4-NOT transcription complex, subunit 1)
- cnot7 (CCR4-NOT transcription complex, subunit 7)
- pabpn1l (PABPN1 like, cytoplasmic)
- rc3h1b (ring finger and CCCH-type domains 1b)

Further genes annotated to more specific terms (19):
cnot2, cnot3a, cnot4a, cnot6l, cnot9, dcp1a, dcps, nocta, noctb, parn, patl1, patl2, pde12, samd4a, sb:cb81, zfp36l1a, zfp36l2, zgc:114130, zgc:162730

GO term: nuclear-transcribed mRNA catabolic process, deadenylation-dependent decay
A major pathway of degradation of nuclear-transcribed mRNAs that proceeds through a series of ordered steps that includes poly(A) tail shortening and that can regulate mRNA stability.
Identifier: GO:0000288
Synonyms: deadenylation-dependent mRNA decay; mRNA breakdown, deadenylation-dependent decay; mRNA catabolic process, deadenylation-dependent; mRNA catabolic process, deadenylylation-dependent; mRNA catabolism, deadenylation-dependent; mRNA catabolism, deadenylylation-dependent
Parent terms: is a nuclear-transcribed mRNA catabolic process; is a mRNA destabilization
Child terms with annotated genes: nuclear-transcribed mRNA poly(A) tail shortening (17); deadenylation-dependent decapping of nuclear-transcribed mRNA (4)
